Organism: Homo sapiens
Source: Alliance of Genome Resources disease annotations
Evidence codes: IAGP association of genotype and phenotype

Associated genes (1):
- HBB (hemoglobin subunit beta): implicated, IAGP

Disease: autosomal dominant beta thalassemia
A beta thalassemia that has material basis in one dominantly inherited mutated HBB gene and signs and symptoms of beta-thalassemia major or beta-thalassemia intermedia.
Identifier: DOID:0080770
Synonyms: beta thalassemia, dominant inclusion body type; congenital dyserythropoietic anemia, Irish or Weatherall type; inclusion body beta-thalassemia
Parent terms: is a autosomal dominant disease; is a beta thalassemia
